# Mature gc, Brain

Organism: Mus musculus
Source: singleCellBase
Tissue: Brain

Markers, PMID 29335606 (2):
Plk5, Ntng

Papers: Conserved properties of dentate gyrus neurogenesis across postnatal development revealed by single-cell RNA sequencing
